GO term: mitotic spindle microtubule
Species: Mus musculus
Database: Gene Ontology annotations
Description: Any microtubule that is part of a mitotic spindle; anchored at one spindle pole.
Identifier: GO:1990498
Parent terms: is a spindle microtubule; part of mitotic spindle
Aspect: cellular component
Evidence codes: IBA biological aspect of ancestor; IEA electronic annotation; ISO sequence orthology; ISS sequence or structural similarity

Genes annotated directly (4):
- Haus6 (HAUS augmin-like complex, subunit 6): located in, ISO
- Haus8 (4HAUS augmin-like complex, subunit 8): located in, ISS; ISO
- Cep295 (centrosomal protein 295): located in, ISS; ISO
- Haus2 (HAUS augmin-like complex, subunit 2): is active in, IBA | located in, ISS; IEA; ISO

Genes annotated directly: located in, ISS; IEA; ISO (8):
Haus1, Haus4, Haus5, Haus3, Tubg1, Eml3, Haus7, Hnrnpu

Genes annotated directly: located in, IEA; ISO (4):
Mapre1, Ska1, Map1s, Cltc
